Organism: Xenopus tropicalis
Source: Xenbase phenotype annotations

Genes whose perturbation gives this phenotype (2):
- cfap45 (cilia and flagella associated protein 45): CRISPR PMID:37172641; morpholino injection PMID:37172641
- traf7 (TNF receptor associated factor 7): morpholino injection PMID:37043537

Phenotype: decreased size of the cilium
An abnormal reduction in the size of the cilium.
Identifier: XPO:0128799
Synonyms: abnormally small cilium
